Organism: Caenorhabditis elegans
Source: WormCat

Genes (90):
- daf-6 (SSD domain-containing protein)
- F21H12.3 (uncharacterized protein)
- grd-1 (Ground-like domain-containing protein)
- grd-10 (Ground-like domain-containing protein)
- grd-11 (GRounDhog (hedgehog-like family))
- grd-12 (Ground-like domain-containing protein)
- grd-13 (GRounDhog (hedgehog-like family))
- grd-14 (GRounDhog (hedgehog-like family))
- grd-15 (Ground-like domain-containing protein)
- grd-16 (Ground-like domain-containing protein)
- grd-2 (Ground-like domain-containing protein)
- grd-3 (Ground-like domain-containing protein)
- grd-4 (Ground-like domain-containing protein)
- grd-5 (Ground-like domain-containing protein)
- grd-6 (Ground-like domain-containing protein)
- grd-7 (Ground-like domain-containing protein)
- grd-8 (Ground-like domain-containing protein)
- grd-9 (Ground-like domain-containing protein)
- grl-1 (Ground-like domain-containing protein)
- grl-10 (Ground-like domain-containing protein)
- grl-11 (Ground-like domain-containing protein)
- grl-12 (Ground-like domain-containing protein)
- grl-13 (Ground-like domain-containing protein)
- grl-14 (Ground-like domain-containing protein)
- grl-15 (Ground-like domain-containing protein)
- grl-16 (Ground-like domain-containing protein)
- grl-17 (Ground-like domain-containing protein)
- grl-18 (Ground-like domain-containing protein)
- grl-19 (Ground-like domain-containing protein)
- grl-2 (Ground-like domain-containing protein)
- grl-20 (Ground-like domain-containing protein)
- grl-21 (Ground-like domain-containing protein)
- grl-22 (Ground-like domain-containing protein)
- grl-23 (Ground-like domain-containing protein)
- grl-24 (Ground-like domain-containing protein)
- grl-25 (GRound-Like (grd related))
- grl-26 (Ground-like domain-containing protein)
- grl-27 (Ground-like domain-containing protein)
- grl-28 (Ground-like domain-containing protein)
- grl-29 (Ground-like domain-containing protein)
- grl-3 (Ground-like domain-containing protein)
- grl-30 (Ground-like domain-containing protein)
- grl-31 (Ground-like domain-containing protein)
- grl-4 (Ground-like domain-containing protein)
- grl-5 (Ground-like domain-containing protein)
- grl-6 (Ground-like domain-containing protein)
- grl-7 (Ground-like domain-containing protein)
- grl-8 (Ground-like domain-containing protein)
- grl-9 (Ground-like domain-containing protein)
- hhat-1 (Protein-cysteine N-palmitoyltransferase HHAT)
- hhat-2 (Homolog of Hedgehog AcylTransferase)
- hog-1 (HintN domain-containing protein)
- ptc-1 (Protein patched homolog 1;SSD domain-containing protein)
- ptc-2 (pseudo)
- ptc-3 (Protein patched homolog 3)
- ptr-1 (SSD domain-containing protein)
- ptr-10 (SSD domain-containing protein)
- ptr-11 (SSD domain-containing protein)
- ptr-12 (SSD domain-containing protein)
- ptr-13 (SSD domain-containing protein)
- ptr-14 (SSD domain-containing protein)
- ptr-15 (SSD domain-containing protein)
- ptr-16 (SSD domain-containing protein)
- ptr-17 (SSD domain-containing protein)
- ptr-18 (Patched-related protein 18)
- ptr-19 (SSD domain-containing protein)
- ptr-2 (SSD domain-containing protein)
- ptr-20 (SSD domain-containing protein)
- ptr-21 (SSD domain-containing protein)
- ptr-22 (SSD domain-containing protein)
- ptr-23 (SSD domain-containing protein)
- ptr-24 (SSD domain-containing protein)
- ptr-25 (SSD domain-containing protein)
- ptr-3 (SSD domain-containing protein)
- ptr-4 (SSD domain-containing protein)
- ptr-5 (SSD domain-containing protein)
- ptr-6 (SSD domain-containing protein)
- ptr-8 (SSD domain-containing protein)
- ptr-9 (Patched-related protein 9)
- qua-1 (Protein qua-1)
- tag-10 (DPPIV_N domain-containing protein;Protein TolB;Translocation protein TolB)
- wrt-10 (WaRThog (hedgehog-like family))
- wrt-2 (WaRThog (hedgehog-like family))
- wrt-3 (Warthog protein 3)
- wrt-4 (Warthog protein 4 N-product)
- wrt-5 (Warthog protein 5)
- wrt-6 (Warthog protein 6 N-product)
- wrt-7 (Warthog protein 1)
- wrt-8 (Warthog protein 8 N-product)
- wrt-9 (WaRThog (hedgehog-like family))

Category: Signaling: hedgehog-like
